filopodium assembly
Rattus norvegicus, Gene Ontology annotations

The assembly of a filopodium, a thin, stiff protrusion extended by the leading edge of a motile cell such as a crawling fibroblast or amoeba, or an axonal growth cone.

Identifier: GO:0046847
Parent terms: is a plasma membrane bounded cell projection assembly
Aspect: biological process
Evidence codes: IBA biological aspect of ancestor; IDA direct assay; IEA electronic annotation; IMP mutant phenotype; ISO sequence orthology; ISS sequence or structural similarity

Genes annotated directly (12):
- Vstm5 (V-set and transmembrane domain containing 5): involved in, ISS; IBA; ISO
- Fgd1 (FYVE, RhoGEF and PH domain containing 1): involved in, IBA; IEA; ISO
- Ezr (ezrin): involved in, IMP PMID:21753079; ISO
- Rab17 (RAB17, member RAS oncogene family): involved in, IEA; ISO
- Cnp (2',3'-cyclic nucleotide 3' phosphodiesterase): involved in, IDA PMID:7884818
- Fgd4 (FYVE, RhoGEF and PH domain containing 4): involved in, IBA
- Baiap2 (BAR/IMD domain containing adaptor protein 2): involved in, IEA; ISO
- Agrn (agrin): involved in, IDA PMID:20471381
- Ppp1r9b (protein phosphatase 1, regulatory subunit 9B): involved in, ISS; IEA; ISO
- Fgd2 (FYVE, RhoGEF and PH domain containing 2): involved in, IBA
- Sh3bp1 (SH3-domain binding protein 1): involved in, IMP PMID:21658605
- Srgap2 (SLIT-ROBO Rho GTPase activating protein 2): involved in, ISS; IEA; ISO

Genes annotated directly: involved in, ISO (7):
Arhgef4, Fgd3, Fmnl3, Nrxn1, S1pr2, Spata13, Spef1

Genes annotated directly: acts upstream of or within, ISO (7):
Cd2ap Cdc42 Itga6 Itgb4 Spag6l Ttyh1 Vasp
